# erythropoietin-mediated signaling pathway

Organism: Gallus gallus
Source: Gene Ontology annotations
Aspect: biological process
Evidence codes: IEA electronic annotation

The series of molecular signals initiated by erythropoietin (EPO) binding to the erythropoietin receptor (EPO-R) on the surface of a target cell, and ending with the regulation of a downstream cellular process, e.g. transcription.

Genes annotated directly (2):
- JAK2 (Janus kinase 2): involved in, IEA
- KIT (KIT proto-oncogene, receptor tyrosine kinase): involved in, IEA

Identifier: GO:0038162
Synonyms: EPO-R signaling pathway; erythropoietin receptor signaling pathway
Parent terms: is a cytokine-mediated signaling pathway; part of cellular response to erythropoietin
